PMC8828848-41598 2022 6001 MOESM3 ESM.xlsx-STRING PPI Stats Down--Supplementary File 2 PPI Network By STRING Database For Down-Regulated DEGs In HD High Diarrhoea Or Diarrhoea-Susceptible
Homo sapiens, Enrichr library Rummagene signatures

Study: PMC8828848
Set type: gene sets mined from supplementary tables of open-access papers
Resource: https://rummagene.com/

Labelled down (30):
APOA4, C1QA, C1QB, C1QC, CCL11, CCL13, CCL5, CCL8, CCR3, CCR5, CD300LB, CD74, CLCA1, CREB3L3, FCGBP, FETUB, GZMA, HAAO, HLA-DMA, HLA-DRA, ITGAX, KMO, KYAT1, KYNU, LYZ,
PLD4, SLC2A2, TDO2, TFF3, TYROBP
